Organism: Escherichia coli K-12
Source: iModulonDB, PRECISE 278
Method: independent component analysis of RNA-seq profiles; genes with weights of opposite sign move in opposite directions

Genes (17):
- nagB (glucosamine-6-phosphate deaminase): weight +0.314
- ydeN (putative sulfatase YdeN): weight +0.308
- nagE (N-acetylglucosamine-specific PTS enzyme IIABC component): weight +0.259
- nagA (N-acetylglucosamine-6-phosphate deacetylase): weight +0.235
- ydeM (putative anaerobic sulfatase maturation enzyme YdeM): weight +0.224
- chiP (chitooligosaccharide outer membrane channel): weight +0.193
- chbF (monoacetylchitobiose-6-phosphate hydrolase): weight +0.141
- chbC (N,N'-diacetylchitobiose-specific PTS enzyme IIC component): weight +0.141
- glmS (L-glutamine--D-fructose-6-phosphate aminotransferase): weight -0.121
- mtr (tryptophan:H(+) symporter Mtr): weight +0.116
- aroP (aromatic amino acid:H(+) symporter AroP): weight -0.110
- tyrP (tyrosine:H(+) symporter): weight +0.104
- galP (galactose:H(+) symporter): weight +0.103
- dtpA (dipeptide/tripeptide:H(+) symporter DtpA): weight +0.101
- chbB (N,N'-diacetylchitobiose-specific PTS enzyme IIB component): weight +0.089
- glmU (fused N-acetylglucosamine-1-phosphate uridyltransferase and glucosamine-1-phosphate acetyltransferase): weight -0.089
- chbR (DNA binding transcriptional dual regulator ChbR): weight +0.083

iModulon: NagC/TyrR
Regulator: NagC or TyrR
Function: N-acetylglucosamine catabolism and tyrosine biosynthesis
Category: Carbon Source Utilization
